PC(18:1(11Z)/18:2(9Z,12Z))
Homo sapiens, Harmonizome dataset HMDB Metabolites of Enzymes

Link: http://www.hmdb.ca/metabolites/HMDB08072
Set type: metabolite
Association: protein-metabolite associations by manual literature curation
Measurement: association by literature curation

Genes (77):
- ABCB4 (ATP binding cassette subfamily B member 4)
- APOA5 (apolipoprotein A5)
- ARFGAP1 (ARF GTPase activating protein 1)
- ATP10A (ATPase phospholipid transporting 10A (putative))
- ATP10B (ATPase phospholipid transporting 10B (putative))
- ATP10D (ATPase phospholipid transporting 10D (putative))
- ATP11A (ATPase phospholipid transporting 11A)
- ATP11B (ATPase phospholipid transporting 11B (putative))
- ATP11C (ATPase phospholipid transporting 11C (ATP11C blood group))
- ATP8A1 (ATPase phospholipid transporting 8A1)
- ATP8A2 (ATPase phospholipid transporting 8A2)
- ATP8B1 (ATPase phospholipid transporting 8B1)
- ATP8B2 (ATPase phospholipid transporting 8B2)
- ATP8B3 (ATPase phospholipid transporting 8B3)
- ATP8B4 (ATPase phospholipid transporting 8B4 (putative))
- ATP9A (ATPase phospholipid transporting 9A)
- BDH1 (3-hydroxybutyrate dehydrogenase 1)
- CEPT1 (choline/ethanolamine phosphotransferase 1)
- CHKA (choline kinase alpha)
- CHPT1 (choline phosphotransferase 1)
- CLC (Charcot-Leyden crystal galectin)
- LCAT (lecithin-cholesterol acyltransferase)
- LPCAT1 (lysophosphatidylcholine acyltransferase 1)
- LPCAT2 (lysophosphatidylcholine acyltransferase 2)
- LPCAT3 (lysophosphatidylcholine acyltransferase 3)
- LRAT (lecithin retinol acyltransferase)
- LYPLA1 (lysophospholipase 1)
- LYPLA2 (lysophospholipase 2)
- MOGAT2 (monoacylglycerol O-acyltransferase 2)
- PCTP (phosphatidylcholine transfer protein)
- PCYT1A (phosphate cytidylyltransferase 1A, choline)
- PCYT1B (phosphate cytidylyltransferase 1B, choline)
- PEBP1 (phosphatidylethanolamine binding protein 1)
- PEBP4 (phosphatidylethanolamine binding protein 4)
- PEMT (phosphatidylethanolamine N-methyltransferase)
- PITPNA (phosphatidylinositol transfer protein alpha)
- PITPNB (phosphatidylinositol transfer protein beta)
- PITPNM1 (phosphatidylinositol transfer protein membrane associated 1)
- PITPNM2 (phosphatidylinositol transfer protein membrane associated 2)
- PITPNM3 (PITPNM family member 3)
- PLA2G10 (phospholipase A2 group X)
- PLA2G12A (phospholipase A2 group XIIA)
- PLA2G12B (phospholipase A2 group XIIB)
- PLA2G15 (phospholipase A2 group XV)
- PLA2G1B (phospholipase A2 group IB)
- PLA2G2A (phospholipase A2 group IIA)
- PLA2G2C (phospholipase A2 group IIC)
- PLA2G2D (phospholipase A2 group IID)
- PLA2G2E (phospholipase A2 group IIE)
- PLA2G2F (phospholipase A2 group IIF)
- PLA2G3 (phospholipase A2 group III)
- PLA2G4A (phospholipase A2 group IVA)
- PLA2G4B (phospholipase A2 group IVB)
- PLA2G4C (phospholipase A2 group IVC)
- PLA2G4D (phospholipase A2 group IVD)
- PLA2G4E (phospholipase A2 group IVE)
- PLA2G4F (phospholipase A2 group IVF)
- PLA2G5 (phospholipase A2 group V)
- PLA2G6 (phospholipase A2 group VI)
- PLB1 (phospholipase B1)
- PLCD3 (phospholipase C delta 3)
- PLD1 (phospholipase D1)
- PLD2 (phospholipase D2)
- PLD3 (phospholipase D family member 3)
- PLD4 (phospholipase D family member 4)
- PLD6 (phospholipase D family member 6)
- PLSCR1 (phospholipid scramblase 1)
- PLSCR2 (phospholipid scramblase 2)
- PLSCR3 (phospholipid scramblase 3)
- PLSCR4 (phospholipid scramblase 4)
- PLSCR5 (phospholipid scramblase family member 5)
- PLTP (phospholipid transfer protein)
- PNPLA6 (patatin like domain 6, lysophospholipase)
- PTDSS1 (phosphatidylserine synthase 1)
- SCGB1A1 (secretoglobin family 1A member 1)
- SGMS1 (sphingomyelin synthase 1)
- SGMS2 (sphingomyelin synthase 2)
